Organism: Homo sapiens
Source: Enrichr library Rummagene kinases
Set type: gene sets mined from supplementary tables of open-access papers
Resource: https://rummagene.com/

Genes (10):
- AFF4 (ALF transcription elongation factor 4)
- CAPRIN2 (caprin family member 2)
- CREBRF (CREB3 regulatory factor)
- HMGA2 (high mobility group AT-hook 2)
- LAMA3 (laminin subunit alpha 3)
- MKLN1 (muskelin 1)
- SRPK2 (SRSF protein kinase 2)
- TMCC1 (transmembrane and coiled-coil domain family 1)
- UBE2W (ubiquitin conjugating enzyme E2 W)
- ZFYVE16 (zinc finger FYVE-type containing 16)

Set: PMC3369932-pgen.1002751.s016.pdf-0-BMPR2 BMPR2
Study: PMC3369932
